beta-carotene 3-hydroxylase activity
Arabidopsis thaliana, Gene Ontology annotations

Catalysis of the reaction: all-trans-beta-carotene + 4 H+ + 2 O2 + 4 reduced [2Fe-2S]-[ferredoxin] = all-trans-zeaxanthin + 2 H2O + 4 oxidized [2Fe-2S]-[ferredoxin].

Identifier: GO:0010291
Parent terms: is a monooxygenase activity
Aspect: molecular function
Evidence codes: IBA biological aspect of ancestor; IEA electronic annotation; IMP mutant phenotype

Genes annotated directly (3):
- BETA-OHASE 1 (beta-hydroxylase 1): enables, IEA
- BETA-OHASE 2 (beta-carotene hydroxylase 2): enables, IEA
- CYP97A3 (cytochrome P450, family 97, subfamily A, polypeptide 3): enables, IMP PMID:16492736; IBA
